Gene set: Oligodontia-cancer predisposition syndrome ORPHA:300576
Species: Homo sapiens
Database: Enrichr library Orphanet Augmented 2021
Set type: genes associated with a disease
Resource: http://www.orphadata.org/

Genes (101):
- DTX3 (deltex E3 ubiquitin ligase 3)
- PCDH19 (protocadherin 19)
- LRP6 (LDL receptor related protein 6)
- PDE9A (phosphodiesterase 9A)
- MAGED4B (MAGE family member D4B)
- WNK2 (WNK lysine deficient protein kinase 2)
- FAM171A1 (family with sequence similarity 171 member A1)
- APBB1 (amyloid beta precursor protein binding family B member 1)
- NINL (ninein like)
- ZNF204P (zinc finger protein 204, pseudogene)
- RCAN2 (regulator of calcineurin 2)
- CACNA2D2 (calcium voltage-gated channel auxiliary subunit alpha2delta 2)
- BCL9 (BCL9 transcription coactivator)
- DDR1 (discoidin domain receptor tyrosine kinase 1)
- OLFM2 (olfactomedin 2)
- RAB15 (RAB15, member RAS oncogene family)
- ADGRB2 (adhesion G protein-coupled receptor B2)
- MTA3 (metastasis associated 1 family member 3)
- SLC22A17 (solute carrier family 22 member 17)
- SMIM10L2A (small integral membrane protein 10 like 2A)
- DIP2C (DIP2 acetate--CoA ligase C (putative))
- PARM1 (prostate androgen-regulated mucin-like protein 1)
- AXIN2 (axin 2)
- CACHD1 (cache domain containing 1)
- PTCH1 (patched 1)
- RASGRF2 (Ras protein specific guanine nucleotide releasing factor 2)
- WFS1 (wolframin ER transmembrane glycoprotein)
- PLEKHB1 (pleckstrin homology domain containing B1)
- GGT7 (gamma-glutamyltransferase 7)
- PDZD4 (PDZ domain containing 4)
- SEMA6C (semaphorin 6C)
- EDA (ectodysplasin A)
- AMIGO1 (adhesion molecule with Ig like domain 1)
- EBF4 (EBF transcription factor 4)
- EPB41L5 (erythrocyte membrane protein band 4.1 like 5)
- ARHGEF25 (Rho guanine nucleotide exchange factor 25)
- ZSWIM5 (zinc finger SWIM-type containing 5)
- GPRC5B (G protein-coupled receptor class C group 5 member B)
- ZFYVE9 (zinc finger FYVE-type containing 9)
- RALGPS1 (Ral GEF with PH domain and SH3 binding motif 1)
- CASK (calcium/calmodulin dependent serine protein kinase)
- EPHA4 (EPH receptor A4)
- TUB (TUB bipartite transcription factor)
- IGSF9B (immunoglobulin superfamily member 9B)
- TRO (trophinin)
- MAGED4 (MAGE family member D4)
- DOCK9 (dedicator of cytokinesis 9)
- CDON (cell adhesion associated, oncogene regulated)
- AGAP1 (ArfGAP with GTPase domain, ankyrin repeat and PH domain 1)
- ADCY5 (adenylate cyclase 5)
- PLCG1 (phospholipase C gamma 1)
- TMEM8B (transmembrane protein 8B)
- PTPRK (protein tyrosine phosphatase receptor type K)
- KALRN (kalirin RhoGEF kinase)
- CACNA1H (calcium voltage-gated channel subunit alpha1 H)
- MCF2L (MCF.2 cell line derived transforming sequence like)
- PLEKHG5 (pleckstrin homology and RhoGEF domain containing G5)
- DCHS1 (dachsous cadherin-related 1)
- AMOT (angiomotin)
- LGR5 (leucine rich repeat containing G protein-coupled receptor 5)
- SEMA4G (semaphorin 4G)
- RGMB (repulsive guidance molecule BMP co-receptor b)
- ZNF608 (zinc finger protein 608)
- TGFBR3 (transforming growth factor beta receptor 3)
- TRIB2 (tribbles pseudokinase 2)
- SALL2 (spalt like transcription factor 2)
- LRIG1 (leucine rich repeats and immunoglobulin like domains 1)
- ZDHHC11B (zDHHC palmitoyltransferase 11B (putative))
- NKD1 (NKD inhibitor of Wnt signaling pathway 1)
- AUTS2 (activator of transcription and developmental regulator AUTS2)
- AFDN (afadin, adherens junction formation factor)
- RAI2 (retinoic acid induced 2)
- NPR2 (natriuretic peptide receptor 2)
- ZNF853 (zinc finger protein 853)
- SOX8 (SRY-box transcription factor 8)
- NLGN2 (neuroligin 2)
- SBK1 (SH3 domain binding kinase 1)
- TLE2 (TLE family member 2, transcriptional corepressor)
- CNTFR (ciliary neurotrophic factor receptor)
- ZNF827 (zinc finger protein 827)
- SHC2 (SHC adaptor protein 2)
- NECTIN3 (nectin cell adhesion molecule 3)
- MAGEE1 (MAGE family member E1)
- DLG3 (discs large MAGUK scaffold protein 3)
- ADAM23 (ADAM metallopeptidase domain 23)
- ZNF423 (zinc finger protein 423)
- NAP1L3 (nucleosome assembly protein 1 like 3)
- HID1 (HID1 domain containing)
- FRZB (frizzled related protein)
- PCBP4 (poly(rC) binding protein 4)
- NEO1 (neogenin 1)
- NELL2 (neural EGFL like 2)
- GOLGA2P7 (GOLGA2 pseudogene 7)
- SPON1 (spondin 1)
- GPRASP1 (G protein-coupled receptor associated sorting protein 1)
- DACT1 (dishevelled binding antagonist of beta catenin 1)
- SFRP2 (secreted frizzled related protein 2)
- LRRN1 (leucine rich repeat neuronal 1)
- ABLIM1 (actin binding LIM protein 1)
- DUSP16 (dual specificity phosphatase 16)
- SEMA6A (semaphorin 6A)
